StemCell_Filippov07_23genes
Homo sapiens, GeneSigDB

Table 1b. List of genes down-regulated in U2OSE6AS cells *Gene names represent gene symbols according to the HUGO Gene Nomenclature Committee. cGene annotation is based on the GeneOntology Consortium (http://www.geneontology.org/) and Affymetrix NetAffx Analysis Center (http://www.affymetrix.com/analysis/netaffx/index.affx).

Tissue: Stem Cell
Study organism: Human
Platform: Affymetrix human genome U133 (HG-U133A and HG-133B)
Source paper: PMID 17699766, Table1b1

Genes (13):
TRIO ATXN1 TIAM1 NSUN2 IFRD1 RAPGEF2 CTBP2 CENPA DDX17 GTF3C1 ITM2B FRAS1 TUBGCP3
